hypothyroid
Homo sapiens, Harmonizome dataset GeneRIF Biological Term Annotations

Set type: biological term
Association: gene-biological term associations from literature-supported statements describing functions of genes
Measurement: association by literature curation

Genes (16):
- AHSG (alpha 2-HS glycoprotein)
- APOB (apolipoprotein B)
- C3 (complement C3)
- CCL2 (C-C motif chemokine ligand 2)
- CKBE (creatine kinase, ectopic expression)
- CRP (C-reactive protein)
- CTLA4 (cytotoxic T-lymphocyte associated protein 4)
- CXCL10 (C-X-C motif chemokine ligand 10)
- DIO2 (iodothyronine deiodinase 2)
- FOXE1 (forkhead box E1)
- IGHE (immunoglobulin heavy constant epsilon)
- LDHB (lactate dehydrogenase B)
- LEP (leptin)
- TNNT2 (troponin T2, cardiac type)
- TPO (thyroid peroxidase)
- TSHR (thyroid stimulating hormone receptor)
